Organism: Caenorhabditis elegans
Source: Gene Ontology annotations
Aspect: biological process
Evidence codes: IMP mutant phenotype

Genes annotated directly (2):
- atp-1 (ATP synthase subunit alpha, mitochondrial): involved in, IMP PMID:30146159
- smf-3 (NRAMP-like transporter smf-3): involved in, IMP PMID:31532389

GO term: iron import into cell
The directed movement of iron ions from outside of a cell into the cytoplasmic compartment. This may occur via transport across the plasma membrane or via endocytosis.
Identifier: GO:0033212
Parent terms: is a iron ion transport; is a intracellular iron ion homeostasis; is a establishment of localization in cell
